sensory perception
Caenorhabditis elegans, Gene Ontology annotations

The series of events required for an organism to receive a sensory stimulus, convert it to a molecular signal, and recognize and characterize the signal. This is a neurological process.

Identifier: GO:0007600
Parent terms: is a nervous system process
Child terms with annotated genes: sensory perception of chemical stimulus (386); proprioception (2); sensory perception of pain (1); sensory processing (7); detection of stimulus involved in sensory perception (223); sensory perception of temperature stimulus (2); sensory perception of light stimulus (1); sensory perception of mechanical stimulus (22)
Aspect: biological process
Further genes annotated only to more specific terms: 416
Evidence codes: IBA biological aspect of ancestor; IEA electronic annotation; IMP mutant phenotype

Genes annotated directly (2):
- arr-1 (Beta-arrestin arr-1): involved in, IBA
- che-12 (Crescerin-like protein che-12): involved in, IMP PMID:26378256

Genes annotated directly: involved in, IEA (10):
T20D4.7 trx-5 glr-1 glr-2 glr-5 glr-6 F29B9.5 nmr-2 glr-3 C35B1.5
